Organism: Xenopus tropicalis
Source: Alliance of Genome Resources disease annotations
Evidence codes: IEA electronic annotation

Associated genes (6):
- pla2g4a (phospholipase A2 group IVA): marker via orthology, IEA based on Pla2g4a (Rno)
- ptgs2 (prostaglandin-endoperoxide synthase 2): implicated via orthology, IEA based on PTGS2 (Hsa)
- ptges (prostaglandin E synthase): marker via orthology, IEA based on Ptges (Rno)
- serpina3 (serpin peptidase inhibitor, clade A (alpha-1 antiproteinase, antitrypsin), member 3): marker via orthology, IEA based on SERPINA3 (Hsa)
- tap1 (transporter 1, ATP-binding cassette, sub-family B (MDR/TAP)): implicated via orthology, IEA based on TAP1 (Hsa)
- cdkn1a (cyclin-dependent kinase inhibitor 1A): marker via orthology, IEA based on CDKN1A (Hsa)

Further genes annotated to more specific terms (47):
ccl20, ccl20.2, ccl20a, cd274, cib1, ctla4, cxcr4, foxp3, hgf, il10, il12b, il6, kdr, krt17, LOC100485927, LOC100486059, LOC100486737, LOC100491706, LOC100493406, LOC100495962, LOC108644478, LOC116407943, LOC116408033, mhc2-dab, myd88,
nlrp12, nlrp3l, pdcd1, ptpn11, ptpn6, rhoh, serpinf1, tgfb1, tlr2, tlr3, tlr7, tlr8, tlr9, tmc6, tmc8, tnf, tp53, trpv3, vegfa, vegfb, xilr1, xilr2

Disease: papilloma
A cell type benign neoplam that is composed of epithelial tissue on papillae of vascularized connective tissue.
Identifier: DOID:2615
Synonyms: papillomas; papillomatoses; papillomatosis
Parent terms: is a cell type benign neoplasm; is a squamous cell neoplasm
Child terms with annotated genes: recurrent respiratory papillomatosis (13); focal nonepidermolytic palmoplantar keratoderma (2); choroid plexus papilloma (1); skin papilloma (31); inverted papilloma (5)
